Organism: Homo sapiens
Source: Harmonizome dataset COSMIC Cell Line Gene CNV Profiles
Set type: cell line
Association: gene-cell line associations by copy number variation of gene across cell lines
Measurement: copy number variation by microarray

Low copy number (2):
TMPRSS11E LINC00221

Set: ROS-50
cell line derived from -666 (Catalogue of Somatic Mutations In Cancer)
